Therapeutic Target Database, successful target

Drugs by highest clinical status
Approved: Meperidine (agonist); Tizanidine (agonist); Sodium chloride (agonist); Oxymetazoline (agonist); Guanidine Hydrochloride (modulator); Yohimbine (antagonist); Guanabenz (agonist); Apraclonidine (agonist); Dexmedetomidine (agonist); Nicergoline (antagonist); Methyldopate Hydrochloride (modulator); Clonidine (agonist); Brimonidine (agonist); Lofexidine (agonist); Guanfacine extended release (agonist)
Phase 2: Fipamezole (antagonist); Fadolmidine (agonist)
Discontinued in Phase 3: Mivazerol (agonist)
Discontinued in Phase 2: Atipamezole (antagonist)
Terminated: ADX415 (antagonist)
Investigative: Brominide tartrate (agonist); [3H]rauwolscine (antagonist)

Class: GPCR rhodopsin
Synonyms: Alpha-2 adrenergic receptor; Alpha(2)-adrenoceptor
Target: Adrenergic receptor Alpha-2 (ADRA2)
